retinitis pigmentosa 40
Homo sapiens, Alliance of Genome Resources disease annotations

A retinitis pigmentosa that has material basis in mutation in the PDE6B gene on chromosome 4p16.

Identifier: DOID:0110375
Synonyms: Rod-cone dysplasia 1; Rod-cone dysplasia 1a; RP40
Parent terms: is a autosomal recessive disease; is a retinitis pigmentosa
Evidence codes: IAGP association of genotype and phenotype; IEA electronic annotation

Associated genes (1):
- PDE6B (phosphodiesterase 6B): implicated, IAGP | implicated via orthology, IEA based on Pde6b (Mmu)
